# NONHSAG003607

Organism: Homo sapiens
Source: miEAA, NPInter mature

microRNAs (19):
hsa-miR-23c, hsa-miR-381-3p, hsa-miR-376c-3p, hsa-miR-23b-3p, hsa-miR-485-3p, hsa-miR-378a-5p, hsa-miR-3681-3p, hsa-miR-129-2-3p, hsa-miR-130a-3p, hsa-miR-670-5p, hsa-miR-216a-3p, hsa-miR-422a, hsa-miR-23a-3p, hsa-miR-144-3p, hsa-miR-6884-5p, hsa-miR-486-3p, hsa-miR-300, hsa-miR-129-5p, hsa-miR-378c
